Organism: Homo sapiens
Source: CellMarker 2.0
Tissue: Peripheral blood
Condition: normal

Marker genes (5):
- HMOX1 (heme oxygenase 1): experiment (PMID 32960815)
- TXNRD1 (thioredoxin reductase 1): experiment (PMID 32960815)
- SRXN1 (sulfiredoxin 1): experiment (PMID 32960815)
- HMOX2 (heme oxygenase 2): experiment (PMID 32960815)
- SOD2 (superoxide dismutase 2): experiment (PMID 32960815)

Cell type: Mature neutrophil, Peripheral blood
Cell Ontology: CL:0000096
Papers: ROS-producing immature neutrophils in giant cell arteritis are linked to vascular pathologies. JCI insight 2020 (PMID 32960815)
